Organism: Homo sapiens
Source: Harmonizome dataset TargetScan Predicted Nonconserved microRNA Targets
Set type: microRNA
Association: target gene-microRNA associations predicted using nonconserved miRNA seed sequences
Measurement: association by computational motif search

Genes (464):
PSMA8, LRRC49, QRSL1, ZNF776, AWAT1, ZNF22-AS1, ENC1, RASA3, FYB1, NPTXR, GPR45, PIN4, ANO6, METTL14, CPLANE1, DNAH5, TESK2, CCL18, AGXT, MYO7A, ALDH3B2, KCTD21, HEATR1, SYT14, MUC12,
KRT20, MLIP, KCNN4, TIFAB, TNN, CSPG4, NSUN2, BEST3, GOLGA6B, GOLGA6A, HLA-C, SCD5, ABHD12, ACTR1B, ZNRF2, GPR15LG, CLRN1, SYS1, NR3C1, BACH1, PTGS1, TAX1BP1, RAC2, DERL3, SLC26A1,
EGFL8, SPRR2B, ALG13, RPL31, RIMBP2, VPS18, FOXD4L4, WHR1, SYNE3, SLC26A4, SMIM21, FETUB, PPP4R3B, CLU, FOXD4L5, SIRT3, ZNF662, IFNAR2, LINC02902, IHH, PURB, SNAI2, CIMAP2, DGKE, RNF40,
SACS, AGAP3, CALML3, NR4A1, C6orf89, TMEM150A, SLC9A8, NCBP3, ZC3H7A, ZNF707, MSANTD3, THEMIS2, TKFC, AP5Z1, CIAO3, KLC1, NUDC, TSPAN5, PATE4, G6PC2, TRIO, PLPPR1, OTX2, INF2, TFF3,
CRLF3, UBL3, BICD2, ANKRD54, CGNL1, SLC15A4, ANKRD65, AMER3, HOXC8, SLC12A3, ELMOD3, LDLRAP1, ANAPC11, APAF1, DCAF1, PCSK5, RASSF4, CHDH, QTGAL, CCT6A, ZNF689, HTR7, PHF19, TSTD2, TSHZ1,
HES6, LAMB3, MRPS18A, ATG2A, CHST3, OSGIN2, MYO9B, FAM171A1, KSR1, PLK1, VGLL3, ANKFY1, SCN4B, SCUBE1, AIRIM, FZD5, ZMYM2, GRIP2, TEX38, FEM1C, NALF2, SLIT1, NAE1, IPMK, BIRC5,
PPFIBP2, UBE2I, GNG4, MAOA, MIEF2, TUBB4A, GOLGA6D, MYO3B, ERGIC1, FYRD1, MBP, APH1A, GLI1, ZNHIT6, MAFG, FBLN1, SH3BP5, NRG3, NSD2, PFN2, MAGI3, CXorf49, PIF1, CXorf49B, AQP3,
SLC75A1, ANKDD1A, CDC42BPA, ARL8A, ISL1, CDK10, TPCN2, CHST9, DNPEP, HABP4, AIPL1, BCAM, TRPV4, KIF9, FLT1, MTRES1, TM9SF3, MASP1, FRYL, ADGRG1, CIAPIN1, PPIB, ADM2, TEN1, PLA2G15,
AK5, SDAD1, PMPCA, TENT4A, IGLL5, SMPDL3B, TOB2, CHMP6, MPPED1, PHF21A, RBM15, TREML2, ANKS1A, GRIN2A, GDE1, GFER, SLC39A11, WDR41, WBP11, ZNF853, RNF114, LOC554223, SRSF9, IGLL1, AKIRIN1,
MRFAP1, SYN2, GOLGA8A, SNX18, CD27, TRIM32, GOLGA8B, GAB4, CD86, LINGO4, HUWE1, SLC7A8, PPP3CA, ATPSCKMT, SNHG28, ST18, ATG4B, KIRREL3, AIFM2, MFAP3L, OSBPL5, SFXN5, EIF3CL, C1orf159, IL21R,
EIF3C, MAFK, ISCA2, CDS2, SPTY2D1, THY1, MAP4K4, KIF1C, PDXK, RTL3, SORCS2, XK, XRCC2, FGFRL1, GATAD1, MSL2, CCDC174, GPR55, COQ7, NCALD, MVB12B, OXCT2, SIX2, MIR1-1HG, TRANK1,
ZNF436, PRCD, BCL9, NHS, CHMP3, NDUFB4, GLUD1, PSMB5, TMTC3, BAIAP2, RNF103-CHMP3, UCP3, ZFYVE26, NMT1, TNK1, MBTPS2, DMAP1, SRP14, SLC37A3, SLC18A1, MAP1A, F2R, PRNP, CYBB, NHLRC3,
MBOAT1, CCDC57, UBL4B, KDM4B, ENDOV, AHI1, MFSD8, WIPF1, TMEM67, ARFIP2, PPP1R14C, ACSL4, TMPRSS4, HABP2, TMEM167B, GASK1A, ATP2A3, PIKFYVE, CTBS, IRX3, CCL13, LTBP2, ATXN7L3B, IRF4, LAT2,
CCR6, SLC1A1, MVB12A, LOC100533997, SEMA3G, COG3, MAGEA5P, RAB11FIP2, RBAK, DCSTAMP, RNF220, TMEM150C, CYTH4, LAMP2, CDK12, EEPD1, IKZF3, CHRNB3, USP6NL, RXRA, NWD2, PPP1R3D, COQ5, KCNIP3, XG,
PKN2, GOLGA6C, RPS6KA5, DDO, KREMEN1, ATP1B4, CNKSR2, TMEM215, MRPS25, HERPUD2, FNDC3B, PAQR7, TDRD6, LOC100505478, NEDD9, ZNF678, GRK3, RREB1, RIMS1, SMIM20, NSD1, TRIM66, SREK1IP1, HS3ST4, ABHD15,
TMEM86A, IL33, LGI3, CCDC85C, SYT7, XRCC5, NADK, SKA3, HTRA2, YKT6, TOR4A, TMPRSS11F, TLK1, PANK2, TAS2R5, TNIK, HOXB3, RWDD2B, ZNF488, NACC2, BTN2A1, GCNT3, ZCCHC24, SMIM24, SFRP1,
HSPA12A, DIPK1C, ABCB9, LOC391322, YBX2, YBEY, TRIM6, CD99L2, SRRM3, ARHGAP24, LPAR4, GDA, OAS2, MUC21, LMAN2, AP5S1, CORIN, CD300LG, ADGRF2P, WFDC12, SLC27A1, GID8, PGM3, DNASE1L2, MID1,
MAP1LC3A, SPP2, CIMAP3, XKR9, AP1S2, TSPAN11, PGPEP1, TMOD1, ZNF343, TMEM127, ABLIM1, GABBR1, MTARC2, TNNC1, ZNF302, FKBP9, ZNF181, ANKRD16, CNGB1, LAPTM5, CNTLN, TMED9, IL31RA, PXDC1, JAK2,
MRPL43, SPATA31D4, UBQLN3, GPKOW, IL15RA, CFLAR, ZNF322, ZNF322P1, NAIF1, TRAF7, VRTN, MRPS35, NKPD1, HVCN1

Gene list: hsa-miR-4660
Link: http://www.targetscan.org/cgi-bin/targetscan/vert_70/targetscan.cgi?mirg=hsa-miR-4660
